KLF7 (KLF transcription factor 7)
Homo sapiens, ChEA3 tissue library, ovary

Content: genes co-expressed with the factor in samples of this tissue

Co-expressed genes (300):
TGFBR3, CMKLR2, RUNX2, GAPDHP47, TLK1, BRINP2, RP11-1099M24.7, WIPF3, LHCGR, TGM4, CARD8, HMGCLL1, AASS, NALCN, ZEB2, TMPRSS7, HSD3BP2, ITPR1, ADAM23, OR52N2, SPHKAP, PGAM1P9, KL, IRF2, MACIR,
OR7E111P, JHY, FANCD2P2, NR1D1, GAPDHP70, ENPP7P12, PSD3, DLGAP1, PHF21A, CFAP144P2, CIMAP2, SIRPD, PAPPA, ABCA6, ARHGAP20, CDHR3, AC010240.2, ZNF418, CARM1LP, RP11-341G5.2, TCAF2P1, GABRB2, TMEM200A, SORBS2, CRISPLD2,
TRAF6P1, HSD3B2, MYL4, MTND1P8, PRDX2P2, IGHV3-25, RP11-640N20.8, TEX14, RPL12P30, RP11-113A11.1, AZU1P1, TRIM63, RP11-46B11.2, HSD11B1, C1DP4, RPS10P20, BNIP3P27, MTND5P27, IGLL3P, RP11-312J18.5, RP11-486O13.3, GPR101, ADAMTS9, OR4A48P, PGAM1P12,
FHOD3, RP11-100G15.10, MTCO1P11, TRPC3, PTTG2, CTAGE3P, KIF13B, RP11-485M7.1, BNIP3P37, RBFOX1, RPL7AP73, AC000374.1, RP11-446E24.4, HNRNPA1P53, RPAP1, CYP51A1P2, C1orf141, AL365273.1, THBS4, AL356585.1, AL356585.2, RP11-631M6.2, PTGS2, RP11-757G14.3, DNAH7,
RP11-369G6.2, LINGO2, NDUFAF4P1, KCNJ13, APPL2, STAR, MYO5A, SELL, VNN2, RGL1, PHB1P5, PLA2G4A, BRD10, FOXO1, MEIG1, RP11-419L20.2, DDX11L9, MGARP, DPP10, HERC2P3, RAPGEF4, DPYSL3, TAB3, FTLP14, RP11-77K12.7,
PGAM1P10, SNX27, ZIM2, USP40, RP11-456J20.1, MAP3K5, CCKBR, RPS6KA2, RPL17P46, RP11-490H24.5, TNFSF11, RP11-52B19.10, MPZ, RP11-815D16.1, RP11-19G24.2, LRRTM3, USP13, SETDB2, KLHL4, CCDC69, GNPDA2, RP3-347M6.2, MAGI1, RP11-10L12.2, NUDT7,
LACC1, RP11-603B24.1, LAMA2, HERC2P2, TM6SF1, GCNT1P1, RAPGEF2, MCC, ABCA1, AADAC, DHCR24, SLC46A3, RP11-686D22.7, SLC47A1, ARHGAP42, MAP1LC3BP1, LDLR, RP11-1113L8.2, CTD-2102P23.1, RP11-386M24.4, FAM9A, FGF12, FABP5P11, RTL9, JCAD,
FOXP1, PORCN, AHCYP7, GAPDHP38, TTF1, ACSL4, HSPB3, PLA2G2C, PCNX1, RP11-325E14.5, FKBP5, PRKX, GEMIN8P4, AMOTL1, CAV3, TAF3, ZNF660, SMARCA1, PRKD1, ALAD, ASMT, IL6ST, ZBTB8OSP2, RP11-409C19.2, GLDN,
C2CD2, TREH, LRRC8A, ADGRB3, WI2-1896O14.1, CUL4B, GREB1L, SEMA3A, CLEC17A, C14orf39, NR5A2, TMEM229A, ARHGEF6, FER, LCT, CSN1S1, FAM228A, RP11-266I3.1, FNDC4, CYP4Z2P, RHOU, FOS, ELAPOR2, GATA6, MARF1,
TCAF1, MBOAT4, SMIM17, CPM, IL19, HEATR5B, MPP1, CYP11A1, GSTA10P, ZFAND5, SLC9B2, C9orf78, BEND6, FOXN3, MRO, DCAF1, RBM28, RP11-464D20.2, AC092798.2, MYL6P5, HDC, PRKAR2B, PABPC1P1, RP11-1G11.2, KLF6,
ACP3, TBX19, PTPRN, USP17L6P, RP11-474D14.2, DOCK5, PPP3CA, CBLIF, LL0XNC01-16G2.1, MSMO1, RP11-570L14.1, PGA4, PIWIL4, PDE4DIP, CELP, HERC2, CRTC3, ABCA8, TMPRSS11B, CMAS, C1QTNF1, TRIM23, GRIP1, FAM117B, USB1,
AOC3, GATA4, CBX1P2, KCNT2, HSD3BP1, POLR3GP1, HBE1, DNAH9, MTHFD2P1, FDCSP, CCN6, CTD-2248H3.1, ACSS3, FLRT2, SPIN2A, ELOVL5, SUPT20H, ZNF705A, RP11-321E2.5, RP11-124D2.7, USPL1, CH17-472G23.4, ZNF214, AC067945.3, EGR1
